positive regulation of protein localization
Canis lupus familiaris, Gene Ontology annotations

Any process that activates or increases the frequency, rate or extent of a protein localization.

Identifier: GO:1903829
Synonyms: positive regulation of cellular protein localisation; positive regulation of cellular protein localization; up regulation of cellular protein localisation; up regulation of cellular protein localization; up-regulation of cellular protein localisation; up-regulation of cellular protein localization
Parent terms: is a regulation of protein localization; is a positive regulation of biological process
Regulates: positively regulates intracellular protein localization
Child terms with annotated genes: positive regulation of protein transport (106); positive regulation of protein localization to chromatin (1); positive regulation of protein localization to lysosome (2); positive regulation of protein localization to cell-cell junction (3); positive regulation of protein localization to nucleus (42); positive regulation of protein localization to spindle pole body (1); positive regulation of protein localization to cilium (6); positive regulation of protein localization to mitochondrion (4); positive regulation of protein localization to cell periphery (44); positive regulation of protein localization to centrosome (6); positive regulation of protein localization to chromosome, telomeric region (2); positive regulation of protein localization to phagocytic vesicle (2); positive regulation of protein localization to kinetochore (2); positive regulation of protein localization to membrane (45); positive regulation of protein localization to endoplasmic reticulum (2); positive regulation of protein localization to endosome (9); positive regulation of protein localization to cell surface (4)
Aspect: biological process
Evidence codes: IEA electronic annotation; IMP mutant phenotype; ISS sequence or structural similarity

Genes annotated directly (3):
- AMOTL2 (angiomotin like 2): involved in, IMP PMID:21205866; IEA
- CDH1 (cadherin 1): involved in, IEA; ISS
- VIM (vimentin): involved in, ISS

Genes annotated directly: involved in, IEA (8):
- DSC2 (desmocollin 2)
- DSP (desmoplakin)
- PKP3 (plakophilin 3)
- PRKAA1 (protein kinase AMP-activated catalytic subunit alpha 1)
- PRKAA2 (protein kinase AMP-activated catalytic subunit alpha 2)
- SEPTIN12 (septin 12)
- TERF2 (telomeric repeat binding factor 2)
- XIRP2 (xin actin binding repeat containing 2)

Further genes annotated to more specific terms (199):
DTX3L, PRKCD, TESK1, CACHD1, TMEM35A, IRS2, MCU, DPP10, ADCY8, CEP131, PRKN, TRH, STAC, VPS35, LRP1, BAG3, FGG, CDK9, CDK5RAP3, GNL3, EP300, EGF, C2CD2L, WWTR1, CREBBP,
KAT7, GNAI1, TERT, EPB41L2, TRPM5, SORL1, PCNT, INS, AKAP5, ITGA3, JAK1, SYT11, NGFR, ANKRD1, PDCD10, F2, DOC2B, GPR137B, VIL1, EPHA2, TLR4, LRP4, EFCAB7, GCG, TGFB2,
TOMM7, UCN3, OAZ3, FGB, IPO5, GSK3A, PPID, RAB29, DSG2, ZPR1, NUMA1, MAVS, ENTR1, CLIP3, WNT3A, RAN, ARHGEF16, CAPN10, GHRL, SIRT6, EDEM1, SESN2, TMED10, RIPOR1, C1QTNF3,
PGRMC1, TM7SF3, TPR, ABHD17B, APBB3, OAZ2, EGFR, GAS6, DLG1, NECAB2, EIF4G1, CHP2, GCK, TGFB1, ECT2, CNST, APOE, RTN4, PDPK1, STX4, EXPH5, ANP32B, NF2, BLK, SYTL4,
VPS28, OAZ1, LRRC8A, POFUT3, EPB41, RFX6, PARD6A, DZIP1, EZR, MLLT6, CENPQ, FERMT2, MUSK, CD2AP, DAG1, IPO7, CIB1, LGALS3, F2RL1, ICE1, NUP62, GSK3B, PLS1, KIF20B, SLC2A2,
A0A8I3MLP2, DDRGK1, UBR5, TNF, TMEM181, PECAM1, STAC2, PCM1, EDEM2, GOLPH3L, ZFAND1, DSG1, HCLS1, DSG3, TNFAIP6, PTPN22, SOX4, ABHD17C, GNL3L, OR51E2, MEPCE, PRKACA, TRIM28, GPER1, CDK1,
PTPN23, ZDHHC5, RBM22, EDN1, PIK3R2, CROCC, NKD2, TCF7L2, PKP1, HDAC3, YAP1, TGFB3, CCDC88A, MEAK7, FBXW7, LEP, ABHD17A, ATP2B4, APC, FFAR1, MLXIPL, BICD1, TLR2, TRAPPC12, CEP250,
ANXA13, POFUT4, KIF5B, XPO4, PLK3, NLGN2, SNCA, RAPGEF3, NR1H4, AGR2, PRKD1, RHOG, CLN3, DMAP1, BCAP31, CAMK1, LAMA1, NNAT, PRKCI, RDX, ISL1, PRNP, B3GAT3, ATP13A2
